Gene list: CD2
Organism: Homo sapiens
Source: Harmonizome dataset Pathway Commons Protein-Protein Interactions
Set type: interacting protein
Association: protein-protein associations from low-throughput or high-throughput protein-protein interaction data
Measurement: association by data aggregation
CD2 molecule. CD2 is a surface antigen of the human T-lymphocyte lineage that is expressed on all peripheral blood T cells (summarized by Sewell et al., 1986 [PubMed 3490670]). It is one of the earliest T-cell markers, being present on more than 95% of thymocytes; it is also found on some natural killer cells but not on B lymphocytes. Monoclonal antibodies directed against CD2 inhibit the formation of rosettes with sheep erythrocytes, indicating that CD2 is the erythrocyte receptor or is closely associated with it.[supplied by OMIM, Jul 2010] (NCBI Entrez Gene Database, 914)
Link: http://www.ncbi.nlm.nih.gov/gene/914

Genes (21):
- CD247 (CD247 molecule)
- CD2AP (CD2 associated protein)
- CD2BP2 (CD2 cytoplasmic tail binding protein 2)
- CD4 (CD4 molecule)
- CD48 (CD48 molecule)
- CD5 (CD5 molecule)
- CD53 (CD53 molecule)
- CD58 (CD58 molecule)
- CD59 (CD59 molecule (CD59 blood group))
- EP300 (EP300 lysine acetyltransferase)
- FYN (FYN proto-oncogene, Src family tyrosine kinase)
- ITK (IL2 inducible T cell kinase)
- LCK (LCK proto-oncogene, Src family tyrosine kinase)
- LGALS1 (galectin 1)
- LYAR (Ly1 antibody reactive)
- MXD1 (MAX dimerization protein 1)
- PSTPIP1 (proline-serine-threonine phosphatase interacting protein 1)
- PTPRC (protein tyrosine phosphatase receptor type C)
- SH3KBP1 (SH3 domain containing kinase binding protein 1)
- SP1 (Sp1 transcription factor)
- UBC (ubiquitin C)
